Gene list: MP_SMALL_INCISORS
Species: Mus musculus
Database: MSigDB 2026.2.Mm, Mammalian Phenotype Ontology
Description: reduced size of the set of long teeth that are the most anterior and prominent in the jaw
Exact source: MP:0030079

Members (21):
- Eda (ectodysplasin-A)
- Runx2 (runt related transcription factor 2)
- Ostm1 (osteopetrosis associated transmembrane protein 1)
- Evc2 (EvC ciliary complex subunit 2)
- Mmp14 (matrix metallopeptidase 14 (membrane-inserted))
- Irx1 (Iroquois homeobox 1)
- Nectin1 (nectin cell adhesion molecule 1)
- Gja1 (gap junction protein, alpha 1)
- Chuk (conserved helix-loop-helix ubiquitous kinase)
- Ctnnb1 (catenin beta 1)
- Lrp6 (low density lipoprotein receptor-related protein 6)
- Gata3 (GATA binding protein 3)
- Bcl11b (B cell leukemia/lymphoma 11B)
- Edar (ectodysplasin-A receptor)
- Sp6 (trans-acting transcription factor 6)
- Dlx5 (distal-less homeobox 5)
- Itga11 (integrin alpha 11)
- Lmna (lamin A)
- Amelx (amelogenin, X-linked)
- Fgf10 (fibroblast growth factor 10)
- Grem2 (gremlin 2, DAN family BMP antagonist)
